# negative regulation of stem cell population maintenance

Organism: Xenopus laevis
Source: Gene Ontology annotations
Aspect: biological process
Evidence codes: ISS sequence or structural similarity

Any process that stops, prevents or reduces the frequency, rate or extent of stem cell population maintenance.

Genes annotated directly (1):
- loxl2.L (lysyl oxidase like 2 L homeolog): acts upstream of or within, ISS

Identifier: GO:1902455
Synonyms: down regulation of stem cell maintenance; down-regulation of stem cell maintenance; downregulation of stem cell maintenance
Parent terms: is a negative regulation of developmental process; is a negative regulation of multicellular organismal process; is a regulation of stem cell population maintenance
Regulates: negatively regulates stem cell population maintenance
